UFC1
Homo sapiens, miEAA, miRTarBase mature

microRNAs (6):
hsa-miR-26b-5p hsa-miR-487b-3p hsa-miR-595 hsa-miR-4424 hsa-miR-744-5p hsa-miR-16-5p
